PMC4939261-NIHMS784697-supplement-supp tables.xlsx-Table 3 Promoter analysis-ATF4 ATF4
Homo sapiens, Enrichr library Rummagene transcription factors

Study: PMC4939261
Set type: gene sets mined from supplementary tables of open-access papers
Resource: https://rummagene.com/

Genes (13):
- EARS2 (glutamyl-tRNA synthetase 2, mitochondrial)
- ECSIT (ECSIT signaling integrator)
- GFER (growth factor, augmenter of liver regeneration)
- HSPE1 (heat shock protein family E (Hsp10) member 1)
- IREB2 (iron responsive element binding protein 2)
- MRPS31 (mitochondrial ribosomal protein S31)
- MTHFD2 (methylenetetrahydrofolate dehydrogenase (NADP+ dependent) 2, methenyltetrahydrofolate cyclohydrolase)
- NDUFA11 (NADH:ubiquinone oxidoreductase subunit A11)
- OAT (ornithine aminotransferase)
- PDK3 (pyruvate dehydrogenase kinase 3)
- PDK4 (pyruvate dehydrogenase kinase 4)
- PRELID2 (PRELI domain containing 2)
- SOD1 (superoxide dismutase 1)
